Serinus canaria: curated Gene Ontology annotations
Source: UniProt-GOA
Evidence codes: ISA sequence alignment; ISS sequence or structural similarity; TAS traceable author statement

cellular response to interleukin-8 (biological process, GO:0098759)
- EGR1 (Early growth response protein 1): involved in, ISS PMID:9501495

circadian regulation of gene expression (biological process, GO:0032922)
- EGR1: involved in, ISS

interleukin-1-mediated signaling pathway (biological process, GO:0070498)
- EGR1: involved in, ISA PMID:9501495

positive regulation of DNA-templated transcription (biological process, GO:0045893)
- EGR1: involved in, ISS; involved in, ISA PMID:9501495

positive regulation of transcription by RNA polymerase II (biological process, GO:0045944)
- EGR1: involved in, ISS; involved in, ISA PMID:9501495
- JUN (Transcription factor Jun): involved in, ISS

regulation of protein sumoylation (biological process, GO:0033233)
- EGR1: involved in, ISA PMID:9501495

transcription by RNA polymerase II (biological process, GO:0006366)
- EGR1: involved in, ISA PMID:9501495

cytoplasm (cellular component, GO:0005737)
- EGR1: located in, ISS; located in, ISA PMID:9501495

extracellular region (cellular component, GO:0005576)
- SNCA (Alpha-synuclein): located in, ISS

membrane (cellular component, GO:0016020)
- SNCA: located in, ISS

nucleoplasm (cellular component, GO:0005654)
- EGR1: located in, ISA PMID:9501495

nucleus (cellular component, GO:0005634)
- EGR1: located in, ISS; located in, ISA PMID:9501495
- SNCA: located in, ISS

plasma membrane (cellular component, GO:0005886)
- GAP43 (Neuromodulin): located in, ISS

synapse (cellular component, GO:0045202)
- SNCA: located in, ISS
- GAP43: located in, ISS

DNA binding (molecular function, GO:0003677)
- EGR1: enables, TAS PMID:9501495; enables, ISA PMID:9501495

DNA-binding transcription factor activity (molecular function, GO:0003700)
- EGR1: enables, ISA PMID:9501495; enables, ISS

RNA polymerase II transcription regulatory region sequence-specific DNA binding (molecular function, GO:0000977)
- EGR1: enables, ISA PMID:9501495

copper ion binding (molecular function, GO:0005507)
- SNCA: enables, ISS

double-stranded methylated DNA binding (molecular function, GO:0010385)
- EGR1: enables, ISS

hemi-methylated DNA-binding (molecular function, GO:0044729)
- EGR1: enables, ISS

histone acetyltransferase binding (molecular function, GO:0035035)
- EGR1: enables, ISA PMID:9501495

promoter-specific chromatin binding (molecular function, GO:1990841)
- EGR1: enables, ISS

sequence-specific DNA binding (molecular function, GO:0043565)
- EGR1: enables, ISA PMID:9501495; enables, ISS

transcription cis-regulatory region binding (molecular function, GO:0000976)
- EGR1: enables, ISA PMID:9501495
- JUN: enables, ISS

zinc ion binding (molecular function, GO:0008270)
- EGR1: enables, ISS
